Curated Gene Ontology annotations of one organism
Evidence codes: ISS sequence or structural similarity

mannosyl-oligosaccharide 1,2-alpha-mannosidase activity (molecular function, GO:0004571)
- mns1B (Mannosyl-oligosaccharide alpha-1,2-mannosidase 1B): enables, ISS

Organism: Aspergillus phoenicis
